Organism: Mus musculus
Source: miEAA, GO Annotations indirect mature

microRNAs (36):
mmu-miR-105, mmu-miR-125a-5p, mmu-miR-125b-5p, mmu-miR-129-1-3p, mmu-miR-129-2-3p, mmu-miR-135a-5p, mmu-miR-135b-5p, mmu-miR-149-5p, mmu-miR-150-5p, mmu-miR-181a-5p, mmu-miR-19b-3p, mmu-miR-223-3p, mmu-miR-291a-3p, mmu-miR-294-3p, mmu-miR-295-3p, mmu-miR-301b-3p, mmu-miR-302a-3p, mmu-miR-302b-3p, mmu-miR-302d-3p, mmu-miR-3064-5p, mmu-miR-3085-3p, mmu-miR-30e-5p, mmu-miR-3110-5p, mmu-miR-324-3p, mmu-miR-335-3p,
mmu-miR-340-5p, mmu-miR-351-5p, mmu-miR-425-5p, mmu-miR-5125, mmu-miR-5127, mmu-miR-541-5p, mmu-miR-543-3p, mmu-miR-669b-5p, mmu-miR-764-3p, mmu-miR-7b-5p, mmu-miR-9-5p

microRNA set: reproductive process (GO:0022414)
